Cell type: STR FS PTHLH-PVALB GABA, allen brain
Species: Homo sapiens
Database: Human Reference Atlas ASCT+B tables
Located in: striatum
Organ: allen brain
References: https://doi.org/10.64898/2025.12.15.694528

Gene markers (2):
- PDGFD (platelet derived growth factor D)
- IL1RAPL2 (interleukin 1 receptor accessory protein like 2)
